GOBP_REGULATION_OF_SMOOTH_MUSCLE_CELL_MATRIX_ADHESION
Mus musculus, MSigDB 2026.2.Mm, GO biological process

regulation of smooth muscle cell-matrix adhesion

Exact source: GO:2000097

Members (6):
- Plau (plasminogen activator, urokinase)
- Efemp2 (epidermal growth factor-containing fibulin-like extracellular matrix protein 2)
- Apod (apolipoprotein D)
- Prkcz (protein kinase C, zeta)
- Pcsk5 (proprotein convertase subtilisin/kexin type 5)
- Serpine1 (serine (or cysteine) peptidase inhibitor, clade E, member 1)
